# Prieto syndrome

Organism: Mus musculus
Source: Alliance of Genome Resources disease annotations
Evidence codes: IEA electronic annotation

A syndromic X-linked intellectual disability characterized by intellectual disability, facial dysmorphism, patella luxation, clinodactyly, subcortical cerebral atrophy, and abnormal growth of the teeth that has material basis in hemizygous mutation in the WNK3 gene on chromosome Xp11.

Associated genes (1):
- Wnk3 (WNK lysine deficient protein kinase 3): implicated via orthology, IEA based on WNK3 (Hsa)

Identifier: DOID:0060805
Synonyms: MRXS2; Prieto-Badia-Mulas syndrome; Prieto X-linked mental retardation syndrome; PRS; WNK3-RELATED CONDITION; X-linked dysmorphic syndrome with mental retardation
Parent terms: is a syndromic X-linked intellectual disability; is a X-linked recessive disease; is a syndrome; is a Craniofacial Abnormalities
